Organism: Canis lupus familiaris
Source: Gene Ontology annotations
Aspect: biological process
Evidence codes: IEA electronic annotation

Genes annotated directly: involved in, IEA (4):
- SLC16A10 (solute carrier family 16 member 10)
- SLC3A2 (solute carrier family 3 member 2)
- SLC7A5 (solute carrier family 7 member 5)
- SLCO3A1 (solute carrier organic anion transporter family member 3A1)

GO term: tyrosine transport
The directed movement of tyrosine, 2-amino-3-(4-hydroxyphenyl)propanoic acid, into, out of or within a cell, or between cells, by means of some agent such as a transporter or pore.
Identifier: GO:0015828
Parent terms: is a aromatic amino acid transport; is a L-amino acid transport
